long-term synaptic depression (GO:0060292)
Rattus norvegicus, miEAA, GO Annotations indirect mature

microRNAs (13):
- rno-miR-132-3p
- rno-miR-133a-5p
- rno-miR-144-3p
- rno-miR-150-5p
- rno-miR-21-3p
- rno-miR-21-5p
- rno-miR-212-3p
- rno-miR-216a-5p
- rno-miR-26a-5p
- rno-miR-26b-5p
- rno-miR-290
- rno-miR-342-3p
- rno-miR-351-5p
